Gene group: Sirtuin lysine deacetylases (SIRT)
Species: Drosophila melanogaster
Database: FlyBase gene groups
Identifier: FBgg0000278
Parent terms: subgroup of Non-aminoacyl acyltransferases (NAAAT)

Members (5):
- Sirt1 (Sirtuin 1)
- Sirt2 (Sirtuin 2)
- Sirt4 (Sirtuin 4)
- Sirt6 (Sirtuin 6)
- Sirt7 (Sirtuin 7)
